Organism: Canis lupus familiaris
Source: Gene Ontology annotations
Aspect: biological process
Evidence codes: IEA electronic annotation; ISS sequence or structural similarity

Genes annotated directly (1):
- SELE (selectin E): involved in, ISS

Genes annotated directly: involved in, IEA (4):
- CHST2 (carbohydrate sulfotransferase 2)
- FUT4 (fucosyltransferase 4)
- GCNT1 (glucosaminyl (N-acetyl) transferase 1)
- ST3GAL4 (ST3 beta-galactoside alpha-2,3-sialyltransferase 4)

GO term: positive regulation of leukocyte tethering or rolling
Any process that activates or increases the frequency, rate or extent of leukocyte tethering or rolling.
Identifier: GO:1903238
Synonyms: up regulation of leukocyte tethering or rolling; up-regulation of leukocyte tethering or rolling; upregulation of leukocyte tethering or rolling
Parent terms: is a regulation of leukocyte tethering or rolling; is a positive regulation of leukocyte adhesion to vascular endothelial cell
Regulates: positively regulates leukocyte tethering or rolling
